Gene group: Adaptor protein complexes (AP)
Species: Drosophila melanogaster
Database: FlyBase gene groups
Identifier: FBgg0000151
Parent terms: subgroup of Intracellular transport coat, scaffold and adaptor proteins (ITCSAP)
Child terms with annotated genes: Adaptor protein complex 2 (AP2) (4); Adaptor protein complex 3 (AP3) (4); Adaptor protein complex 1 (AP1) (4)

Adaptor protein complex 2 (AP2) (4):
AP-1-2beta, AP-2alpha, AP-2sigma, AP-2mu

Adaptor protein complex 3 (AP3) (4):
cm, g, or, rb

Adaptor protein complex 1 (AP1) (4):
AP-1-2beta, AP-1sigma, AP-1gamma, AP-1mu
